protein acetylation (GO:0006473)
Homo sapiens, miEAA, GO Annotations indirect mature

microRNAs (364):
hsa-miR-200c-3p, hsa-let-7e-5p, hsa-miR-122-5p, hsa-miR-335-5p, hsa-miR-4718, hsa-miR-152-3p, hsa-miR-486-5p, hsa-miR-4650-5p, hsa-miR-3143, hsa-miR-223-3p, hsa-miR-141-3p, hsa-miR-4641, hsa-miR-595, hsa-miR-5703, hsa-miR-30a-3p, hsa-miR-1245a, hsa-miR-1972, hsa-miR-107, hsa-miR-193b-3p, hsa-miR-519a-5p, hsa-miR-20a-5p, hsa-miR-193a-5p, hsa-miR-548x-3p, hsa-miR-6129, hsa-miR-5582-5p,
hsa-miR-519e-3p, hsa-miR-5681b, hsa-miR-6505-5p, hsa-miR-93-5p, hsa-miR-423-3p, hsa-miR-92b-3p, hsa-miR-499a-3p, hsa-miR-186-3p, hsa-miR-548t-5p, hsa-miR-4478, hsa-miR-135b-5p, hsa-miR-512-5p, hsa-miR-26b-5p, hsa-miR-4687-3p, hsa-miR-649, hsa-miR-410-3p, hsa-miR-664a-5p, hsa-miR-1277-5p, hsa-miR-1914-5p, hsa-miR-6731-5p, hsa-miR-539-5p, hsa-miR-188-5p, hsa-miR-5000-5p, hsa-miR-1271-5p, hsa-miR-186-5p,
hsa-miR-2681-5p, hsa-miR-148b-3p, hsa-miR-4477b, hsa-miR-339-3p, hsa-miR-4733-5p, hsa-miR-3680-3p, hsa-miR-203a-3p, hsa-miR-3925-5p, hsa-miR-15b-5p, hsa-miR-8087, hsa-miR-4797-3p, hsa-miR-574-5p, hsa-miR-802, hsa-miR-615-3p, hsa-miR-20b-5p, hsa-miR-6127, hsa-miR-628-3p, hsa-miR-555, hsa-miR-196a-3p, hsa-miR-4510, hsa-miR-219a-1-3p, hsa-miR-6763-5p, hsa-miR-562, hsa-miR-519b-5p, hsa-miR-451b,
hsa-miR-4700-3p, hsa-miR-548a-3p, hsa-miR-25-3p, hsa-miR-1301-3p, hsa-miR-6797-5p, hsa-miR-2113, hsa-miR-328-5p, hsa-miR-6744-5p, hsa-miR-520g-3p, hsa-miR-9-5p, hsa-miR-4434, hsa-miR-1253, hsa-miR-543, hsa-miR-1297, hsa-miR-6866-3p, hsa-miR-5011-5p, hsa-miR-6507-3p, hsa-miR-106b-3p, hsa-miR-34a-5p, hsa-miR-429, hsa-miR-302c-5p, hsa-miR-16-5p, hsa-miR-98-5p, hsa-miR-92a-3p, hsa-miR-27b-3p,
hsa-miR-129-5p, hsa-miR-21-5p, hsa-miR-6130, hsa-miR-296-3p, hsa-miR-7109-5p, hsa-miR-8079, hsa-miR-425-5p, hsa-miR-7703, hsa-miR-548f-3p, hsa-miR-1343-5p, hsa-miR-593-5p, hsa-miR-147a, hsa-miR-6842-3p, hsa-miR-484, hsa-miR-517-5p, hsa-miR-5582-3p, hsa-miR-4516, hsa-miR-4517, hsa-miR-4308, hsa-miR-324-3p, hsa-miR-552-5p, hsa-miR-6757-5p, hsa-miR-877-3p, hsa-miR-660-3p, hsa-miR-4524b-3p,
hsa-miR-17-5p, hsa-miR-342-5p, hsa-miR-769-5p, hsa-miR-6513-5p, hsa-miR-6715a-3p, hsa-miR-4433b-3p, hsa-miR-6769b-3p, hsa-miR-601, hsa-miR-6835-5p, hsa-miR-523-5p, hsa-miR-4432, hsa-miR-571, hsa-miR-765, hsa-miR-15a-5p, hsa-miR-548ah-3p, hsa-miR-6133, hsa-miR-3127-3p, hsa-miR-100-5p, hsa-miR-518f-5p, hsa-miR-190a-3p, hsa-miR-6756-3p, hsa-miR-26a-5p, hsa-miR-106b-5p, hsa-miR-4700-5p, hsa-miR-450a-1-3p,
hsa-miR-526a-5p, hsa-miR-30c-5p, hsa-miR-6737-3p, hsa-miR-5586-3p, hsa-miR-338-5p, hsa-miR-432-5p, hsa-miR-149-5p, hsa-miR-6720-5p, hsa-miR-7157-3p, hsa-miR-4534, hsa-miR-576-5p, hsa-miR-522-5p, hsa-miR-520c-5p, hsa-miR-7974, hsa-miR-4481, hsa-miR-5187-5p, hsa-miR-130b-5p, hsa-miR-548am-3p, hsa-miR-125b-5p, hsa-miR-1252-3p, hsa-miR-8485, hsa-miR-519d-3p, hsa-miR-659-3p, hsa-miR-6504-5p, hsa-miR-3688-3p,
hsa-miR-6512-3p, hsa-miR-1225-3p, hsa-miR-215-3p, hsa-miR-7515, hsa-miR-518e-5p, hsa-miR-3622a-5p, hsa-miR-450b-5p, hsa-miR-6755-5p, hsa-miR-33a-3p, hsa-miR-2277-3p, hsa-miR-222-3p, hsa-miR-6769a-3p, hsa-miR-4635, hsa-miR-3126-3p, hsa-miR-548ar-3p, hsa-miR-6501-3p, hsa-miR-200b-3p, hsa-miR-548az-3p, hsa-miR-5008-3p, hsa-miR-215-5p, hsa-miR-6818-5p, hsa-let-7c-3p, hsa-let-7b-5p, hsa-miR-3183, hsa-miR-6825-5p,
hsa-miR-181d-5p, hsa-miR-4753-3p, hsa-miR-375-3p, hsa-miR-33b-3p, hsa-miR-5787, hsa-miR-499b-3p, hsa-miR-4794, hsa-miR-766-3p, hsa-miR-589-3p, hsa-miR-4522, hsa-miR-132-5p, hsa-miR-4282, hsa-miR-1290, hsa-miR-223-5p, hsa-miR-4443, hsa-miR-8085, hsa-miR-6887-5p, hsa-miR-942-5p, hsa-miR-4684-5p, hsa-miR-4436a, hsa-miR-1249-5p, hsa-miR-6885-5p, hsa-miR-127-5p, hsa-miR-325, hsa-miR-6770-5p,
hsa-miR-508-5p, hsa-miR-3129-3p, hsa-miR-142-3p, hsa-miR-769-3p, hsa-miR-8082, hsa-miR-608, hsa-miR-939-5p, hsa-miR-5089-5p, hsa-miR-5010-3p, hsa-miR-5193, hsa-miR-5580-5p, hsa-miR-6809-3p, hsa-miR-4505, hsa-miR-941, hsa-miR-4667-5p, hsa-miR-515-3p, hsa-miR-4268, hsa-miR-181d-3p, hsa-miR-4447, hsa-miR-3064-5p, hsa-miR-1238-5p, hsa-miR-3123, hsa-miR-4784, hsa-miR-3913-5p, hsa-miR-548aq-3p,
hsa-miR-6515-5p, hsa-miR-324-5p, hsa-miR-5093, hsa-miR-6826-5p, hsa-miR-302b-5p, hsa-miR-1324, hsa-miR-511-3p, hsa-miR-331-3p, hsa-miR-491-5p, hsa-miR-3929, hsa-miR-214-3p, hsa-miR-520g-5p, hsa-miR-124-3p, hsa-miR-370-3p, hsa-miR-4758-5p, hsa-miR-383-3p, hsa-miR-6849-3p, hsa-miR-302d-5p, hsa-miR-27a-3p, hsa-miR-1296-3p, hsa-miR-6795-5p, hsa-miR-374a-5p, hsa-miR-3065-3p, hsa-miR-3652, hsa-miR-574-3p,
hsa-miR-4325, hsa-miR-548e-3p, hsa-miR-759, hsa-miR-3173-3p, hsa-miR-6827-5p, hsa-miR-4264, hsa-miR-181b-5p, hsa-miR-520h, hsa-miR-548ae-3p, hsa-miR-4696, hsa-miR-6729-3p, hsa-miR-3135a, hsa-miR-132-3p, hsa-miR-5590-3p, hsa-miR-4423-3p, hsa-miR-376a-3p, hsa-miR-650, hsa-miR-6867-5p, hsa-miR-181a-5p, hsa-miR-4430, hsa-miR-194-5p, hsa-miR-510-5p, hsa-miR-142-5p, hsa-miR-1264, hsa-miR-153-3p,
hsa-miR-23b-3p, hsa-miR-4328, hsa-miR-4723-3p, hsa-miR-6791-5p, hsa-miR-4745-5p, hsa-miR-887-5p, hsa-miR-32-5p, hsa-miR-6885-3p, hsa-miR-19a-3p, hsa-miR-4292, hsa-miR-519c-5p, hsa-miR-96-5p, hsa-miR-5589-5p, hsa-miR-6891-5p, hsa-miR-5571-5p, hsa-miR-518d-5p, hsa-miR-3175, hsa-miR-3122, hsa-miR-6512-5p, hsa-miR-1305, hsa-miR-3134, hsa-miR-557, hsa-miR-548aj-3p, hsa-miR-507, hsa-miR-3150b-3p,
hsa-miR-8089, hsa-miR-196a-5p, hsa-miR-3177-5p, hsa-miR-450b-3p, hsa-miR-5000-3p, hsa-miR-548az-5p, hsa-miR-580-3p, hsa-miR-548j-3p, hsa-miR-19b-3p, hsa-miR-183-5p, hsa-miR-9-3p, hsa-miR-506-3p, hsa-miR-4472, hsa-miR-182-5p, hsa-miR-3664-5p, hsa-miR-135a-5p, hsa-miR-4428, hsa-miR-140-5p, hsa-miR-3924, hsa-miR-192-5p, hsa-miR-935, hsa-miR-6841-5p, hsa-miR-5680, hsa-miR-498-5p, hsa-miR-580-5p,
hsa-miR-3154, hsa-miR-4742-3p, hsa-miR-4465, hsa-miR-4765, hsa-miR-320e, hsa-miR-1251-5p, hsa-miR-218-5p, hsa-miR-150-5p, hsa-miR-6728-5p, hsa-miR-526b-5p, hsa-miR-34c-3p, hsa-miR-3150a-3p, hsa-miR-7106-5p, hsa-miR-5583-5p
